microRNA set: regulation of cell motility
Species: Homo sapiens
Database: miEAA, miRPathDB GO Biological process mature

microRNAs (82):
hsa-miR-1-3p, hsa-miR-101-3p, hsa-miR-1178-5p, hsa-miR-1181, hsa-miR-124-3p, hsa-miR-1255a, hsa-miR-1255b-5p, hsa-miR-125a-5p, hsa-miR-125b-1-3p, hsa-miR-126-3p, hsa-miR-128-3p, hsa-miR-130a-3p, hsa-miR-133a-3p, hsa-miR-133b, hsa-miR-135a-5p, hsa-miR-138-5p, hsa-miR-139-5p, hsa-miR-140-5p, hsa-miR-143-3p, hsa-miR-144-3p, hsa-miR-145-5p, hsa-miR-146a-5p, hsa-miR-1471, hsa-miR-148a-3p, hsa-miR-152-3p,
hsa-miR-155-3p, hsa-miR-155-5p, hsa-miR-181a-5p, hsa-miR-182-5p, hsa-miR-184, hsa-miR-185-5p, hsa-miR-195-5p, hsa-miR-199a-3p, hsa-miR-199a-5p, hsa-miR-200a-3p, hsa-miR-200b-3p, hsa-miR-200c-3p, hsa-miR-203a-3p, hsa-miR-204-5p, hsa-miR-205-5p, hsa-miR-206, hsa-miR-21-5p, hsa-miR-214-3p, hsa-miR-218-5p, hsa-miR-22-3p, hsa-miR-221-3p, hsa-miR-222-3p, hsa-miR-223-3p, hsa-miR-224-5p, hsa-miR-23a-3p,
hsa-miR-26a-5p, hsa-miR-27a-3p, hsa-miR-27a-5p, hsa-miR-29a-3p, hsa-miR-29b-1-5p, hsa-miR-29b-3p, hsa-miR-29c-3p, hsa-miR-31-3p, hsa-miR-31-5p, hsa-miR-335-5p, hsa-miR-34a-5p, hsa-miR-34c-5p, hsa-miR-376c-3p, hsa-miR-422a, hsa-miR-429, hsa-miR-4328, hsa-miR-451a, hsa-miR-4678, hsa-miR-495-3p, hsa-miR-497-5p, hsa-miR-518a-5p, hsa-miR-527, hsa-miR-543, hsa-miR-574-3p, hsa-miR-583,
hsa-miR-625-3p, hsa-miR-630, hsa-miR-6716-3p, hsa-miR-6825-3p, hsa-miR-7-1-3p, hsa-miR-9-5p, hsa-miR-96-5p
